Organism: Dictyostelium discoideum
Source: Gene Ontology annotations
Aspect: molecular function
Evidence codes: IBA biological aspect of ancestor

Genes annotated directly (1):
- pgmB (hypothetical protein): enables, IBA

GO term: phosphopentomutase activity
Catalysis of the reaction: D-ribose 1-phosphate = D-ribose 5-phosphate. Also converts 2-deoxy-alpha-D-ribose 1-phosphate into 2-deoxy-D-ribose 5-phosphate.
Identifier: GO:0008973
Parent terms: is a intramolecular phosphotransferase activity
